Organism: Homo sapiens
Source: ChEA3 tissue library, all tissues
Content: genes co-expressed with the factor in samples of this tissue

Co-expressed genes (300):
ZSWIM2, AGGF1P1, BCO2, MTCYBP18, ZNF835, PTGES3L-AARSD1, ETFBKMT, LETM2, C2orf92, IDO2, POLM, SFXN2, TMEM25, RP11-229P13.27, RP11-291L22.9, TMEM266, ST7L, RP11-211G3.2, CEACAM22P, NOL12, RP11-252A24.2, TRIM73, USHBP1, RP1-274L7.4, CHAF1B,
RP11-430L17.1, SNX29P2, KRT42P, PUS1, ZBTB8B, PRKN, MED17, RP11-1016B18.1, LRMDA, CHMP4A, AL354828.2, HSD17B1, AC068044.1, ZNF713, VN1R42P, ZNF665, RPS2P48, HCAR1, SPRYD4, AP006285.1, AP006285.2, IZUMO2, CCDC175, TBCC, MRLN,
C18ORF21, AGGF1P10, ZIC4, TCF23, INPP5B, RPL35AP31, HINFP, UTY, AP4S1, ANGPT1, NPHP3, EXD1, IGHVII-30-43, C2orf81, TAF8, HMGN2P46, COX6B2, MBD5, SF3B5, CATSPER2, RP11-461G12.2, SLC25A45, WFDC8, ASZ1, AP000687.1,
BLOC1S2, SLC27A5, SLC27A1, MTND5P11, CROCCP2, SPATA21, EXO5, CA5A, CFAP97D1, ZNF785, DNAI7, RPL17P25, ABHD1, RPL23AP97, RP11-846F4.6, ZNF891, DMBT1L1, TRMT10B, ZNF250, TFAP4, SIGLEC11, RHBG, AC110926.4, RP11-809N15.3, CRX,
KRT26, CLN3, PDZD7, ZNF385C, ACTMAP, GUSBP2, RARRES2P2, CNR2, RP11-347C12.3, RPAIN, BCAS4, TMEM52B, SLC71A3P, FAM117A, MCF2L2, GDF5-AS1, SPIRE2, CRPPA, AFMID, SETDB2, CPT2, PIGBOS1, FAM227A, BORCS7, KIF6,
AL353898.1, MYL10, AKR7L, STKLD1, RINL, EXOSC6, RP1-128O3.6, TXNRD2, SPP2, PRR3, TSLIG3C, PRSS27, RP11-586D19.1, KLC3, SDCCAG8, CHCHD5, CYP3A43, MPST, TBC1D31, RP11-229P13.2, TRAPPC5, BNIP3P28, RP1L1, LDHBP1, AC008565.1,
AL353662.1, RP11-507E23.1, SLC36A2, RPS19, C1orf167, TRNAU1AP, C1orf174, YWHAQP5, MSANTD1, TUBA5P, NDUFB1, CCDC24, QPCTL, SNAI3, RP11-382D8.5, NUGGC, USE1, PRORSD1P, AC002310.11, BMS1P4, PES1P2, FMC1, TEDC1, APOBEC3D, ZNF419,
RRP7BP, LHFPL5, ZNF793, ZNF626, TSSC2, AP005901.1, SMIM31, LINC03042, PRDM7, SUZ12P1, AARD, MTCO1P22, FUT2, REX1BD, PDE6B, SCLY, NCMAP, LINC02210, C5AR2, ATP6AP1L, AC022210.2, CASP10, RBMXP1, BCL2L15, CENPV,
RP13-638C3.6, RILPL1, CDC40, RP3-465N24.5, ZBTB48, SIVA1, CTD-2521M24.4, PIGP, TTF1, MKRN9P, EGFL8, CABP4, AC016712.1, STOML1, COMMD1, ZSWIM7, CBX3P4, RP11-506B6.7, OR7A19P, OR7D2, ZFP64, RPS4XP2, GTF2IRD2, NDUFA2, SHE,
MZT2B, ZNF8, PSTK, RPP14, RDH13, ENDOV, SEC14L6, GUSBP3, RP11-15G8.1, COQ10A, MTFMT, IGHVII-28-2, LIPT1, ZNF169, RP5-961K14.2, MRPL57, SLC39A4, AC245100.1, CTD-2547L16.3, DAND5, ZNF726, POLN, TMEM134, CDC20B, ZNG1F,
RP11-457K10.2, RP11-161H23.10, PCDHGA8, RPL7P6, GPALPP1, TASL, ABHD17AP6, RSPH3, C8orf44, WASHC2EP, ZNF321P, FLJ42102, RHD, RP11-58A17.2, RPL7P1, RPL13AP7, PKNOX1, TMEM213, MTCO1P24, ELOB, RPL7P41, RPLP0P2, CCDC200, AC141586.5, KLHL26,
NSUN5, SERF1A, MORN3, PRSS53, EMC4, ARL16, HMGB1P46, PCDHB1, ZNF688, TPGS1, EEF1A1P14, ZKSCAN3, HAGH, AC079250.1, RP11-134K1.2, CCNB3P1, ART4, ARL5C, IFT22, ANKDD1A, ZNF839, RBM22P4, C1orf56, ZNF594, VPS53

Transcription factor: ZNF747 (zinc finger protein 747)
